GO term: tRNA export from nucleus
Species: Caenorhabditis elegans
Database: Gene Ontology annotations
Description: The directed movement of tRNA from the nucleus to the cytoplasm.
Identifier: GO:0006409
Synonyms: tRNA export from cell nucleus; tRNA export out of nucleus; tRNA transport from nucleus to cytoplasm; tRNA-nucleus export
Parent terms: is a RNA export from nucleus; is a tRNA transport
Child terms with annotated genes: tRNA re-export from nucleus (2)
Aspect: biological process
Evidence codes: IEA electronic annotation

Genes annotated directly (2):
- T16G12.6 (Exportin-T): involved in, IEA
- xpo-3 (Exportin-T): involved in, IEA
